# Z1(WBbt:0004577)

Organism: Caenorhabditis elegans
Source: WormEnrichr library Anatomic Associations WormBase 2018
Set type: genes associated with an anatomical structure

Genes (42):
- lin-26 (Transcription factor lin-26)
- cgef-1 (DH domain-containing protein)
- egl-27 (Egg-laying defective protein 27;GATA-type domain-containing protein)
- R11A5.3 (uncharacterized protein)
- ect-2 (Protein ECT2)
- mig-5 (Segment polarity protein dishevelled homolog mig-5)
- inx-8 (Innexin-8)
- mir-237 (ncRNA)
- swt-3 (Sugar transporter SWEET1)
- ceh-8 (Homeobox domain-containing protein;Homeobox protein ceh-8)
- gem-4 (Nicotinic receptor-associated protein 1)
- mdf-1 (uncharacterized protein)
- tag-77 (FYVE, RhoGEF and PH domain-containing protein tag-77)
- mig-38 (Abnormal cell migration protein 38)
- cki-1 (Cyclin-dependent kinase inhibitor 1)
- gem-1 (MFS domain-containing protein)
- mig-6 (Papilin)
- sdz-1 (Skn-1 dependent zygotic transcript 1 protein)
- dgn-1 (Dystroglycan 1)
- mnp-1 (Matrix non-peptidase homolog 1)
- mir-84 (ncRNA)
- mig-2 (Ras-related C3 botulinum toxin substrate 1;Signal recognition particle protein)
- inx-9 (Innexin)
- hnd-1 (Hand transcription factor 1)
- mcm-4 (DNA replication licensing factor mcm-4)
- daf-12 (Nuclear hormone receptor HR3;Nuclear hormone receptor family member daf-12)
- F52D2.7 (uncharacterized protein)
- dsh-2 (DiSHevelled related)
- gon-14 (HAT C-terminal dimerization domain-containing protein)
- nhr-111 (Nuclear hormone receptor family member nhr-111)
- pix-1 (SH3 domain-containing protein)
- inx-21 (Innexin)
- hlh-2 (Helix-loop-helix protein hlh-2)
- nhr-25 (Nuclear hormone receptor family member nhr-25)
- egl-43 (Zinc finger protein egl-43)
- wdr-5.1 (WD repeat-containing protein wdr-5.1)
- ckb-3 (Putative choline kinase B3)
- K03B8.8 (Conserved secreted protein)
- catp-6 (Cation-transporting ATPase 13A3;Cation-transporting P-type ATPase N-terminal domain-containing protein;putative cation-transporting ATPase catp-6)
- inx-14 (Innexin-14)
- inx-22 (Innexin)
- pes-1 (Forkhead box protein pes-1)
